# HDAC6

Organism: Homo sapiens
Source: miEAA, NPInter mature

microRNAs (10):
- hsa-miR-4288
- hsa-miR-383-5p
- hsa-miR-632
- hsa-miR-324-3p
- hsa-miR-657
- hsa-miR-629-3p
- hsa-miR-105-3p
- hsa-miR-1197
- hsa-miR-577
- hsa-miR-142-3p
